Recurrent Carcinoma
Homo sapiens, Harmonizome dataset DisGeNET Gene-Disease Associations

Link: https://www.disgenet.org/browser/0/1/0/C0549379
Set type: disease
Association: gene-disease associations curated from genetic association studies
Measurement: genetic association by data aggregation from genome-wide association and other genetic association studies

Genes (18):
- ARHGAP24 (Rho GTPase activating protein 24)
- BRCA1 (BRCA1 DNA repair associated)
- CDKN2A (cyclin dependent kinase inhibitor 2A)
- CKAP4 (cytoskeleton associated protein 4)
- CTNNB1 (catenin beta 1)
- EGFR (epidermal growth factor receptor)
- ERBB2 (erb-b2 receptor tyrosine kinase 2)
- KLK3 (kallikrein related peptidase 3)
- PAEP (progestagen associated endometrial protein)
- PDLIM7 (PDZ and LIM domain 7)
- RPE65 (retinoid isomerohydrolase RPE65)
- SMUG1 (single-strand-selective monofunctional uracil-DNA glycosylase 1)
- SOX9 (SRY-box transcription factor 9)
- TNF (tumor necrosis factor)
- TP53 (tumor protein p53)
- TP63 (tumor protein p63)
- TP73 (tumor protein p73)
- UVRAG (UV radiation resistance associated)
